Organism: Mus musculus
Source: miEAA, GO Annotations indirect mature

microRNAs (1):
mmu-let-7b-5p

microRNA set: D-ribose metabolic process (GO:0006014)
